Pathway: methylglyoxal degradation V
Species: Saccharomyces cerevisiae
Database: YeastCyc, ConsensusPathDB

Genes (2):
GRE2, CYB2
